# WAY-304184

Organism: Homo sapiens
Source: Probes & Drugs

Targets (6):
- KMT2A (lysine methyltransferase 2A): biochemical pActivity 5.05
- RORC (RAR related orphan receptor C): biochemical pActivity 4.8
- MEN1 (menin 1): biochemical pActivity 5.05
- TGR: biochemical pActivity 4.45
- IMPA1 (inositol monophosphatase 1): biochemical pActivity 5.0
- FFP: biochemical pActivity 4.25
